microRNA set: TIMELESS
Species: Homo sapiens
Database: miEAA, miRTarBase mature

microRNAs (57):
- hsa-miR-2682-3p
- hsa-miR-4460
- hsa-miR-5001-3p
- hsa-miR-6890-3p
- hsa-miR-3664-3p
- hsa-miR-122b-5p
- hsa-miR-3167
- hsa-miR-6512-3p
- hsa-miR-23b-5p
- hsa-miR-6839-3p
- hsa-miR-615-3p
- hsa-miR-4722-5p
- hsa-miR-3926
- hsa-miR-4507
- hsa-miR-510-5p
- hsa-miR-766-3p
- hsa-miR-219a-2-3p
- hsa-miR-3190-5p
- hsa-miR-7703
- hsa-miR-6781-3p
- hsa-miR-1304-3p
- hsa-miR-1270
- hsa-miR-1827
- hsa-miR-3149
- hsa-miR-876-5p
- hsa-miR-4252
- hsa-miR-4727-3p
- hsa-miR-3940-3p
- hsa-miR-512-5p
- hsa-miR-3940-5p
- hsa-miR-484
- hsa-miR-6808-5p
- hsa-miR-4772-3p
- hsa-miR-23a-5p
- hsa-miR-6893-5p
- hsa-miR-6748-3p
- hsa-miR-4683
- hsa-miR-620
- hsa-miR-5089-5p
- hsa-miR-324-5p
- hsa-miR-4421
- hsa-miR-4649-3p
- hsa-miR-4793-3p
- hsa-miR-635
- hsa-miR-940
- hsa-miR-183-5p
- hsa-miR-508-5p
- hsa-miR-3681-5p
- hsa-miR-877-3p
- hsa-miR-6849-3p
- hsa-miR-4695-5p
- hsa-miR-6774-5p
- hsa-miR-5699-3p
- hsa-miR-320b
- hsa-miR-6849-5p
- hsa-miR-548s
- hsa-miR-6720-5p
